# substrate-dependent cell migration cell extension

Organism: Homo sapiens
Source: miEAA, miRPathDB GO Biological process mature

microRNAs (2):
- hsa-miR-1-3p
- hsa-miR-26a-5p
